premature endochondral bone ossification
Mus musculus, Mouse Genome Informatics, Mammalian Phenotype annotations of single-gene genotypes

early onset of bone formation in bones that form from cartilage

Identifier: MP:0003417
Parent terms: is a premature bone ossification; is a abnormal endochondral bone ossification
Child terms with annotated genes: premature cranial synchondrosis closure (2)

Genes whose perturbation gives this phenotype (6):
- Thrb (thyroid hormone receptor beta): Thrb<tm1.1Syc>/Thrb<tm1.1Syc> PMID:12677005; Thrb<tm1.1Syc>/Thrb<tm1.1Syc> PMID:16051666; Thrb<tm1Olc>/Thrb<tm1Olc> PMID:17327419
- Pthlh (parathyroid hormone-like peptide): Pthlh<tm1Hmk>/Pthlh<tm1Hmk> PMID:8314082
- Hdac4 (histone deacetylase 4): Hdac4<tm1Eno>/Hdac4<tm1Eno> PMID:15537544
- Nsdhl (NAD(P) dependent steroid dehydrogenase-like): Nsdhl<Bpa-1H>/Nsdhl<+> PMID:6682087
- Twist1 (twist basic helix-loop-helix transcription factor 1): Twist1<Ska10>/Twist1<Ska10> PMID:15030764
- Fgfr3 (fibroblast growth factor receptor 3): Fgfr3<tm5.1Cxd>/Fgfr3<+> PMID:11181569

Further genes annotated to more specific terms (1):
- Pfas (phosphoribosylformylglycinamidine synthase (FGAR amidotransferase))
